Organism: Drosophila melanogaster
Source: Alliance of Genome Resources disease annotations
Further genes annotated only to more specific terms: 320
Evidence codes: IEA electronic annotation

Associated genes (48):
- JhI-21 (Juvenile hormone Inducible-21): marker via orthology, IEA based on Slc7a5 (Rno)
- Dys (Dystrophin): marker via orthology, IEA based on Dmd (Rno)
- CycE (Cyclin E): marker via orthology, IEA based on Ccne1 (Rno)
- key (kenny): implicated via orthology, IEA based on IKBKG (Hsa)
- CG1640 (uncharacterized protein): marker via orthology, IEA based on GPT (Hsa), GPT2 (Hsa)
- CD98hc (CD98 heavy chain): marker via orthology, IEA based on Slc3a2 (Rno)
- kay (kayak): implicated via orthology, IEA based on FOSL2 (Hsa)
- hop (hopscotch): marker via orthology, IEA based on JAK2 (Hsa), Jak2 (Rno)
- XRCC1 (XRCC1): marker via orthology, IEA based on XRCC1 (Hsa)
- Oatp58Db (Organic anion transporting polypeptide 58Db): marker via orthology, IEA based on SLCO1B1 (Hsa), SLCO2B1 (Hsa)
- IKKbeta (I-kappaB kinase beta): implicated via orthology, IEA based on CHUK (Hsa), IKBKB (Hsa)
- dally (division abnormally delayed): marker via orthology, IEA based on GPC3 (Hsa)
- Cks30A (Cyclin-dependent kinase subunit 30A): implicated via orthology, IEA based on CKS1 (Sce)
- Mi-2 (Mi-2): implicated via orthology, IEA based on CHD4 (Hsa)
- Set2 (SET domain containing 2): marker via orthology, IEA based on SETD2 (Hsa)
- Daxx (Daxx-like protein): implicated via orthology, IEA based on DAXX (Hsa)
- Src42A (Src oncogene at 42A): marker via orthology, IEA based on SRC (Hsa)
- btl (breathless): marker via orthology, IEA based on FGFR1 (Hsa)
- mre11 (meiotic recombination 11): implicated via orthology, IEA based on MRE11 (Sce)
- mnd (minidiscs): marker via orthology, IEA based on Slc7a5 (Rno)
- Spn77Ba (Serpin 77Ba): marker via orthology, IEA based on Serpina10 (Rno)
- Oatp58Da (Organic anion transporting polypeptide 58Da): marker via orthology, IEA based on SLCO1B1 (Hsa)
- Sytbeta (Synaptotagmin beta): marker via orthology, IEA based on Syt13 (Rno)
- Ras85D (Ras oncogene at 85D): implicated via orthology, IEA based on NRAS (Hsa)
- PCNA (Proliferating cell nuclear antigen): marker via orthology, IEA based on Pcna (Rno)
- siz (schizo): implicated via orthology, IEA based on IQSEC1 (Hsa)
- htl (heartless): marker via orthology, IEA based on FGFR1 (Hsa)
- PolE1 (DNA polymerase epsilon subunit 1): implicated via orthology, IEA based on POL2 (Sce)
- Med (Medea): marker via orthology, IEA based on SMAD4 (Hsa)
- hep (hemipterous): marker via orthology, IEA based on MAP2K7 (Hsa)
- Zir (Zizimin-related): implicated via orthology, IEA based on DOCK6 (Hsa)
- CycG (Cyclin G): implicated via orthology, IEA based on CCNG1 (Hsa)
- Oatp58Dc (Organic anion transporting polypeptide 58Dc): marker via orthology, IEA based on SLCO1B1 (Hsa)
- smal (smoke alarm): implicated via orthology, IEA based on DDR1 (Hsa); IEA based on DDR2 (Hsa)
- gb (genderblind): marker via orthology, IEA based on Slc7a5 (Rno)
- Ddr (Discoidin domain receptor): implicated via orthology, IEA based on DDR1 (Hsa); IEA based on DDR2 (Hsa)
- rictor (rapamycin-insensitive companion of Tor): marker via orthology, IEA based on RICTOR (Hsa)
- sli (slit): marker via orthology, IEA based on Slit2 (Rno)
- CycD (Cyclin D): implicated via orthology, IEA based on CCND2 (Hsa) | marker via orthology, IEA based on Ccnd1 (Rno); IEA based on CCND2 (Hsa)
- Hmbs (Hydroxymethylbilane synthase): marker via orthology, IEA based on Hmbs (Rno)
- ago (archipelago): marker via orthology, IEA based on FBXW7 (Hsa)
- Spn28Dc (Serpin 28Dc): marker via orthology, IEA based on Serpina10 (Rno)
- Oatp33Ea (Organic anion transporting polypeptide 33Ea): marker via orthology, IEA based on SLCO1B1 (Hsa), SLCO2B1 (Hsa)
- Raf (Raf oncogene): implicated via orthology, IEA based on BRAF (Hsa), Braf (Rno)
- Est-P (Esterase P): marker via orthology, IEA based on Ces1d (Rno)
- Cks85A (Cyclin-dependent kinase subunit 85A): implicated via orthology, IEA based on CKS1 (Sce)
- CG4757 (uncharacterized protein): marker via orthology, IEA based on Ces1d (Rno)
- PCNA2 (Proliferating cell nuclear antigen 2): marker via orthology, IEA based on Pcna (Rno)

Disease: liver cancer
A hepatobiliary system cancer that is located in the liver.
Identifier: DOID:3571
Synonyms: ca liver - primary; cancer of liver; hepatic cancer; malignant hepato-biliary neoplasm; malignant neoplasm of liver; malignant neoplasm of liver, not specified as primary or secondary
Parent terms: is a hepatobiliary system cancer; is a endocrine gland cancer; is a Liver Neoplasms
Child terms with annotated genes: liver carcinoma (343); hepatoblastoma (12)
